negative regulation of nuclear-transcribed mRNA catabolic process, nonsense-mediated decay
Mus musculus, Gene Ontology annotations

Any process that stops, prevents or reduces the frequency, rate or extent of nuclear-transcribed mRNA catabolic process, nonsense-mediated decay.

Identifier: GO:2000623
Synonyms: negative regulation of mRNA breakdown, nonsense-mediated decay; negative regulation of mRNA catabolic process, nonsense-mediated; negative regulation of mRNA catabolism, nonsense-mediated; negative regulation of mRNA degradation, nonsense-mediated decay; negative regulation of nonsense-mediated mRNA decay; negative regulation of nuclear mRNA catabolic process, nonsense-mediated decay
Parent terms: is a negative regulation of mRNA catabolic process; is a regulation of nuclear-transcribed mRNA catabolic process, nonsense-mediated decay
Regulates: negatively regulates nuclear-transcribed mRNA catabolic process, nonsense-mediated decay
Aspect: biological process
Evidence codes: IEA electronic annotation; IGI genetic interaction; IMP mutant phenotype; ISO sequence orthology; ISS sequence or structural similarity

Genes annotated directly (9):
- A1cf (APOBEC1 complementation factor): involved in, IEA; ISO
- Secisbp2 (SECIS binding protein 2): acts upstream of or within, IMP PMID:24274065
- Upf3a (UPF3 regulator of nonsense transcripts homolog A (yeast)): involved in, IGI with Upf1 (occurs in embryo; occurs in cytoplasm) PMID:27040500; IGI with Upf1 (occurs in seminiferous tubule; occurs in cytoplasm) PMID:27040500; IGI with Upf3b (occurs in embryo; occurs in cytoplasm) PMID:27040500; IGI with Upf3b (occurs in seminiferous tubule; occurs in cytoplasm) PMID:27040500; 3 more
- Dhx34 (DExH-box helicase 34): involved in, ISO
- Nbas (neuroblastoma amplified sequence): involved in, IEA; ISO
- Pabpc1 (poly(A) binding protein, cytoplasmic 1): involved in, ISS
- Syncrip (synaptotagmin binding, cytoplasmic RNA interacting protein): involved in, ISO
- Apobec1 (apolipoprotein B mRNA editing enzyme, catalytic polypeptide 1): involved in, IEA; ISO
- Hnrnpab (heterogeneous nuclear ribonucleoprotein A/B): involved in, ISO
